Organism: Mus musculus
Source: Alliance of Genome Resources disease annotations
Evidence codes: IEA electronic annotation

Associated genes (2):
- Cfh (complement component factor h): implicated via orthology, IEA based on CFH (Hsa)
- Cfhr4 (complement factor H-related 4): implicated via orthology, IEA based on CFH (Hsa)

Disease: basal laminar drusen
A retinal drusen characterized by yellow-white deposits (drusen) that accumulate beneath the retinal pigment epithelium on Bruch membrane and that has material basis in mutations in the CFH gene on chromosome 1q31.3.
Identifier: DOID:0060746
Synonyms: cuticular drusen; drusen of Bruch membrane; grouped drusen, early adult-onset
Parent terms: is a monogenic disease; is a retinal drusen; is a Hereditary Eye Diseases
